Organism: Homo sapiens
Source: Enrichr library Rummagene signatures
Set type: gene sets mined from supplementary tables of open-access papers
Resource: https://rummagene.com/

Labelled up (230):
ABCA1, ABCG1, ABLIM3, ACER3, ACTA2, ADAM21, ALDOC, ALMS1, ANK3, ANO2, ANTXR2, APOL1, APOL2, APOL3, APOL4, ARC, ARHGAP25, ARHGAP26, ARHGAP42, ARHGEF17, ASCL2, ATP2B1, ATP8A2, ATP8B3, BARX2,
BATF2, BBS9, BIRC3, BMP2, BMPER, BST2, C1S, C3, CAGE1, CAPNS2, CASP1, CCDC191, CCDC3, CCL18, CCL20, CCL3, CCL3L1, CCL3L3, CD38, CDK14, CFB, CHODL, CLIC3, CNN1, COL12A1,
COL13A1, CREB5, CSF2, CSGALNACT1, CTSO, CXCL1, CXCL2, CXCL3, DDIT3, DDX60, DEFB1, DMBT1, DNAH9, DNER, DOCK11, DUOX2, DUSP1, DUSP6, ECM2, EHF, EMP3, ETV5, FAM228B, FEZ1, FOSB,
FOXB1, FOXQ1, GATM, GGT1, GGT2P, GGT3P, GGT6, GGTLC1, GGTLC2, GGTLC3, GJB4, GNG11, GPATCH4, GRB10, GRHL3, GSAP, HBEGF, HDAC9, HLA-DQB1, HLA-DQB2, HLA-DRB1, HLA-DRB3, HLA-DRB4, HLA-DRB5, IGFBP2,
IL11, IL1A, IL1B, IL20RB, IL21R, IL24, IL36G, IL6, INHBA, ITGAV, ITGBL1, JUN, KBTBD11, KCNJ12, KCNJ18, KCNJ5, KISS1R, KLHL30, KLK11, KLK7, KRT14, KRT17, KRT33A, KRT6A, KRT6B,
KRT6C, KRT75, KRT83, KYNU, LCK, LCN2, LEMD1, LEPR, LGALS7, LGALS7B, LOXL4, LPAR5, LRRC56, LURAP1L, LY96, MAOA, MAP3K8, MCAM, MGAT4A, MGLL, MRAS, MTSS1, MYBPHL, NEDD4L, NEURL3,
NLRP2, NLRP7, NNMT, NPAS2, NR1D2, NUPR1, OGFRL1, OTOP1, PARP11, PCSK1, PCSK9, PDZK1, PDZK1IP1, PDZK1P1, PER1, PER2, PHLDB2, PIP5KL1, PLAU, PLEKHA6, PPP4R4, PTPRR, RELB, RFTN1, RHBDL2,
RPRD1A, S100A7, S100A7A, S100A7P3, S100A8, S100A9, SAA1, SAA2, SAA4, SACK1A, SACK1E, SCCPDH, SERPINB3, SERPINB4, SERPINB8, SEZ6L2, SIMC1, SLC22A1, SLPI, SMIM13, SMIM22, SMIM5, SMPDL3B, SORCS2, SPRR1A,
SPRR2A, SPRR2B, SPRR2D, SPRR2E, SPRR2F, SPRR2G, STAT5A, STRA6, SUN3, SYTL3, TEF, TENM2, TGM1, TNF, TNFAIP3, TRAF1, TRIM55, TRIML2, TRIQK, UBD, ULBP1, ULBP2, ULBP3, USH1G, USP53,
VNN1, WIPI1, XDH, YAE1, ZG16B

Set: PMC5471001-oncotarget-08-34670-s002.docx-0-Supplementary Table 2 List Of The 246 Genes Which Up-Regulated By More Than 3-Fold In LuM Cells Compared With Parent KYSE150 Cells 1
Study: PMC5471001
